Organism: Mus musculus
Source: miEAA, GO Annotations indirect mature

microRNAs (18):
mmu-miR-1961, mmu-let-7g-5p, mmu-miR-206-3p, mmu-miR-677-5p, mmu-miR-378b, mmu-miR-98-5p, mmu-miR-5123, mmu-let-7f-5p, mmu-miR-202-3p, mmu-let-7d-5p, mmu-let-7c-5p, mmu-let-7e-5p, mmu-miR-151-3p, mmu-let-7a-5p, mmu-let-7b-5p, mmu-let-7i-5p, mmu-miR-1a-3p, mmu-miR-463-3p

microRNA set: pheromone binding (GO:0005550)
